H3K27me3_H1
Homo sapiens, Harmonizome dataset Roadmap Epigenomics Histone Modification Site Profiles

Set type: histone modification site profile
Association: gene-histone modification site profile associations by modification of histone near gene in cell or tissue
Measurement: histone DNA-binding by ChIP-seq

Genes (2561):
NPBWR1, RASGRP1, LOC100288911, TMEM62, CPSF4L, CPLX2, PRUNE2, GJB2, CPT2, MDGA1, EPHA4, TFEB, HLTF, KLHL36, MFSD2A, GPR39, NUP210, TRPC5, TRIM54, SPDYA, NWD2, NEUROD2, PAXIP1, AKR1E2, OTP,
HTR1A, PTPN18, DGKZ, RAB6C, PTPRJ, ARHGAP29, FGF1, CLSTN2, GRIN2B, MCF2L, NPAS1, SOBP, CEMIP, CCNA1, TMEM179, RAB33A, PSTPIP2, PLBD1, CRHR2, GSDMD, TMEM200C, PPARG, TINAGL1, ETNPPL, MAB21L2,
C12orf56, ALOX15B, NKAPL, PTPRM, ANKRD34C, PTPN3, GPR161, WDR36, NPL, TSPAN7, SLC22A3, CRHBP, NEURL1, PPIL6, GSTO1, TMEM176A, TNFRSF10D, PRR7, FAM110C, NYAP1, SFXN4, CHN2, KCNK17, MSC, SYNE2,
MARCHF4, PSEN2, DENND6B, MAPK10, PLD1, GLB1L2, GPM6A, ANXA2R, RIOK2, MIR1260B, RDH13, TUBA8, PRKCH, VGLL4, CDH18, SEC14L2, KDR, RETREG1, FXYD6-FXYD2, IGDCC4, C1QL1, TPRA1, SNAP25, MLPH, SMC1B,
BCL7C, CXCL12, LIN7A, FRMD4A, PLEKHG6, GUCY1A2, EMILIN2, CA7, AGTR1, FN1, PLEKHH3, MANEAL, TMEM216, PPFIBP1, FBXO22, CDH13, UBE2F, AIP, MIR3189, TMEM248, ACAN, MATN3, LMO1, CD8A, DCAF12L2,
NANP, SHQ1, ERF, TENT5A, MYLK, ATP6V1F, TMEM45B, ARMC3, TRIM44, LOC728323, USP46, SKAP1, PF4V1, TIPARP-AS1, TMC5, MFSD12, POU3F1, CD81, NEBL, ADAMTSL5, MDGA2, COL26A1, DRD5, TLR2, SCRT2,
ETV7, TRPC3, MAT1A, KCNMA1, RAP2B, GUCY1B1, KCNQ5, HYKK, LOC339529, TMEM51, RFX6, MUC1, VWA5B2, CMTM8, TMEM108, WFDC2, TBKBP1, HOMER3, ST8SIA2, FLT3, SLC13A5, LY6E-DT, ZNF611, IFIT5, SEMA5A,
ABCA2, PTGFRN, COXFA4L3, ZNF584, PCOLCE2, GNRH2, PARP9, NSD1, PPP2R2C, SMIM43, CDH22, STC2, CHDH, GABRD, MLF1, ARHGEF37, SGK3, ZNF385D, TMEM54, PLEKHH2, MIR4497, CLDN11, NEUROG2, WIF1, GRID1,
SLK, CHRNA3, CLMB, TF, WSCD1, TEX2, INSM2, MIR4277, SSC5D, AFAP1L1, KCNC4, KLC3, GABPB2, NPHS2, MPPED1, EFCAB13, RARRES2, TFAP2E, SHISA3, LOC155060, PHKG2, NFKB2, MGST2, UTF1, CHL1,
KCNJ11, CLVS2, CSGALNACT1, TMEM132C, DUSP4, C1QTNF1, GBX2, LHX9, ABCB4, CHP2, SPR, C2orf72, FBN1, RHOF, PPP1R2, HNRNPA0, THBS1, BOC, SNCB, PER3, LOC648987, SGPP2, HDAC2, KCNG1, TRPV4,
SEPTIN6, CFAP58, ACADL, SLFN11, TACC1, UBE2Q2, IRX3, CDH24, MIR4520-1, TMEM51-AS1, VIM, TMEFF2, KCNIP1, ZFPM2, SPHK1, PPP1R13B, ATP2C2, ICAM1, NID1, TSPO, CD79A, M1AP, CAST, FEZF2, PNMA3,
RYR3, ARL5C, KLF4, PIK3AP1, MAPK14, SVIL, DBX1, AMIGO1, GLS, UBAP1, ABHD15, B2M, BMP7, YPEL4, RXFP3, FGF3, PID1, TMEM117, CCDC116, LHCGR, ARHGEF4, RHOD, CERS6, NEIL2, GCOM1,
MIR208A, RAB37, STX2, PCDHGA11, LOC644189, VGLL3, THRB, ASCL2, CPXM2, EEF1DP3, MBOAT2, GRIK3, PTGDR, HMGA2, DSCC1, PAK3, PCNP, KCNG3, NETO2, HORMAD2, RPL27A, RUNDC3B, CRTC3, DHRS4L2, HTRA1,
RASIP1, BBS5, DPP7, CCDC184, DNPEP, ALKBH2, DSG2, ACE, ITGA9, LYN, SMOC2, SPPL2B, CYP27A1, SNAI1, ENTPD6, NDRG4, SRXN1, IL1RAPL2, ERRFI1, NEK3, NOXO1, AQP3, CCDC183, SLCO4A1, MIR1247,
FOXO1, SFRP5, ESYT2, RTN1, ADRB1, SPEF2, SORCS2, HTR5A, LOC284023, ERCC8, BTBD6, HRCT1, MICAL2, MRGPRF, CDIPT, LRCH1, ADORA2B, CFAP184, KIAA1755, MAX, ATOH7, GUCA1B, MTUS1, NUDT3, GLB1L3,
TBX20, SP9, TACR1, GFI1B, MOXD1, NTSR2, SNX16, KCTD11, PLPPR4, SIAH3, HDGFL2, DOCK2, KCNJ3, ALOX5, STX11, CRISPLD2, DDHD2, SAMD12, HBEGF, FBLN7, GNG4, TNS4, ZNF703, JPH1, PTCH2,
VIPR1, GNL3, PRNP, RIMS1, ZSWIM2, RUNDC3A, ADAMTS20, FNDC1, SGK1, NDP, IL27RA, KCNA2, VIPR2, TTLL11, SOX10, SLC35G2, PTPRT, SLC22A16, ANXA4, FAM81A, LOC643201, HPSE, MYO1B, PROS1, HMGCLL1,
ZNF600, GPR139, ADAM22, CADM4, NUDT18, APBA1, IFI30, DGKQ, DVL2, PLXDC1, SHC4, ANKH, EEF1A2, FAS, NKD1, C1QL3, CES1, CADM3, RAMP3, SLC47A1, LOC100130992, CBX1, KCNV1, DTNB, FBLN2,
ZNF264, RGL1, LVRN, TMEM121, PENK, ASNS, COQ8B, GPRC5C, SLC7A4, RTP3, CYP7B1, PIANP, ANKMY1, NIBAN1, ROCK1P1, SLC35D3, LOC100126784, NBPF1, ACOT12, GPAT3, SNAI3, GALNT10, DGKI, BOK-AS1, B4GALNT2,
ISM2, CBR3, PLK5, TGFBR1, KLHL29, LOC283332, DHX34, PSMA8, ADAMTS16, SNX22, CCDC185, ARHGAP31, NDUFS6, TRPA1, RABL6, NSG1, MTMR11, PBX4, ANPEP, ADAMTS19, BCL2L10, HEXB, SLC25A48, NADK2, ATP8B1,
TENT2, MCOLN3, ESX1, ADAMTSL3, LOC284788, B4GALNT3, CCDC85B, ANK3, GLIPR2, CA12, IL17C, ART3, CCDC88C, EDEM1, CRABP1, CAND2, CEP83, FGF11, SACK1B, PLEKHO1, RNF144A, PTHLH, APP, PHYH, SHISAL2A,
KCNE5, FOXRED2, NOTCH3, TXN, OPRD1, NPAS2, ABHD17C, EBF1, DUSP15, SLC19A3, CLU, PIGX, GOLGA8A, GDF15, SLC12A4, TET2, CIBAR1-DT, BBLN, EMILIN3, DGKH, PTMA, STON1-GTF2A1L, NPTXR, KLHL32, DOK2,
DPYS, GALNT17, FGF20, PARP12, RAD9B, LDLRAD4, MYOF, GXYLT2, DLEU7, LOC100131564, GJA3, BCL11B, KCNIP4, ILDR2, FBP1, BDNF, NOVA2, TRIM36, VWA5B1, ROBO4, PTGES3, PPP1R9B, DDX60L, DAAM1, CELSR2,
MIR425, ANTXR1, TMEM255B, ZNF287, NUDT4B, CNNM2, DTX3L, BLMH, DEUP1, NKAIN4, ANKLE1, CLPSL2, KIF17, TBC1D9B, CRACDL, CACNB2, CADPS, ENO4, ARHGAP36, SRGAP2B, PPM1M, TNFAIP2, LOC100132891, CERK, NELL1,
DNPH1, CIAO2B, DKK3, KDF1, LOC440896, FOXP2, LOC100505622, WFDC5, SERTAD4-AS1, PDLIM3, TFAP4, GPR101, MXD3, KLHL2, SMTN, AHSA1, TMEM139, TNFAIP8, PLEKHF1, MCHR2, SPINK2, GUCY1A1, MRAS, C1RL, SH3PXD2A,
FSTL4, FAIM2, TNFSF12-TNFSF13, LOC644554, ENOX1, LRRTM1, PHLDA2, MAPK13, DMRT1, FAM174B, CAPG, ADAM19, GPR25, FREM3, GCKR, HEY1, ARHGEF11, PHF2, XYLT2, AP1G1, TFCP2L1, FAM50B, NEFL, KCNK6, FAM47E-STBD1,
SGMS2, VSX1, TSSK3, HIVEP2, MYRIP, TTBK1, BMP8A, P4HA3, LINC02872, KCNN1, TMEM74B, COLCA1, ADAMTS8, GCHFR, AKAP7, MYH11, RALYL, GSX1, NMU, NR2E1, HS6ST3, LMTK1, LDHA, CALCB, CA8,
MARCHF1, RPS6KA2, APBB1IP, ACOT4, BASP1-AS1, TRIM38, BEND6, PRIMA1, GPD1L, FMNL1, STUM, MEX3B, PADI1, CAMK4, ERVMER34-1, WHAMMP3, PLCXD3, SERPINE1, PXK, TMEM235, C1QTNF5, ADORA1, AKR7A3, LONRF3, SLC6A3,
IDUA, ARHGAP10, LRRC58, COPZ2, SFT2D2, ADAMTS18, KLHL35, C1QTNF2, CFAP95, ZC3HAV1, POLR2J3, ECHDC1, IGF1R, URGCP, TNNI1, ZNF324B, GLT1D1, CEMIP2, C2CD2L, LOC440895, PRKD1, RNF32, SORCS1, DACH1, MIR433,
DEF8, GRAMD2A, C7orf57, GMNC, SCD, CPD, LOC100134368, CIBAR1, PRR34, GAS7, SEC31B, MFRP, PGM5, ST6GALNAC2, MIR4783, GHSR, PDE6D, CACNA2D3, SAYSD1, SULT4A1, CRYBG1, NTNG1, GRIN3A, IL2RG, FKBP1B,
TWSG1, GLRB, BMP8B, PIP4K2A, HENMT1, SLC2A13, PRDM10-DT, CLUH, EHD1, FAM217B, TMPPE, SMARCD3, CIMIP6, DOCK8-AS1, UBE2F-SCLY, NEFH, PAH, CNOT4, WHAMMP2, FAM24B, IRS1, PABPC1L2B, MAMLD1, DGKK, PACS2,
LENG8, TMEM98, MIR3689C, TCEAL2, HTT-AS, FRMPD4, CTNND2, SAMD12-AS1, C1QTNF4, SCGN, RAB36, EDN1, XPA, PLEKHH1, GFRA3, CAVIN2, GPRASP2, SLC16A14, CARMIL2, SERP2, COL27A1, EPN3, COL25A1, AHNAK, CACNG3,
ZFTA, ODC1, CYP2J2, COL4A3, SLC16A11, ZNF365, SPG7, SPECC1, DPP9, HAR1B, DNMT3A, SLC49A3, MIR663A, TMEM132D, PCSK2, EEF1A1, CHI3L2, CLEC11A, EBF2, WASF3, MEF2A, CYP1B1, SLC12A2, LPIN1, PCDHAC1,
TBXAS1, SELENON, BGN, RET, LRFN5, SNX31, ZXDC, HTR2C, TGM2, BMAL2, PRKCE, STEAP4, SLC17A6, ELOVL5, TAFA4, USP24, ONECUT2, CFAP161, MIP, ROBO2, ZNF385B, AUNIP, ATP6V1C2, SCARF1, SMIM3,
SGSH, EDNRA, SVEP1, RPL23AP82, HSF4, PRSS12, ARC, HTATIP2, REEP6, BEAN1, MIR31HG, TLE6, SETD7, GAS2L3, LY75-CD302, CHI3L1, SLC9A2, RBM20, TMEM38B, ISYNA1, SLC4A4, CYTH3, SLC27A2, MAFB, EPHX1,
ABCC3, GIPC3, GUSBP5, IGFBPL1, NPNT, MRPS2, PLEKHD1, PNPO, KHDRBS2, SLC16A10, CMTM7, CHST1, NRROS, SFXN1, CYGB, PRDX2, CNTNAP2, SGPL1, CARTPT, MTNR1A, CRY2, DENND1B, RHOBTB1, TDRD1, VWA2,
FAM114A1, ECEL1P2, PITPNA, TPPP, GALNT16, RBFOX1, KCNQ3, NOS1, AGBL4, MIR380, DLL1, CFAP46, TMEM158, SLC66A1LP, TESC, LOC554223, RAB3IL1, KANSL3, SEMA3B, MICU3, CNBP, RNF114, CCL11, KCND3, ZFYVE28,
METTL24, CACNB4, TMEM154, AHNAK2, FAM215A, PLAU, ZNF282, LNPEP, ERBB3, KIF19, CCDC177, GLT8D2, CHGB, AK5, PHYHIPL, EIF5A2, RASGEF1A, CUX1, FA2H, SCN5A, TMEM163, CR1, BCAS4, LOC400548, SDC3,
CACNA1B, ABCC13, SLC16A6, GNA13, TLCD2, ACVRL1, MIR203A, PODN, WNT7B, COQ8A, PTPN5, CXCL16, GLS2, CBS, SRD5A2, F2R, LOC100288974, C2CD4B, GCGR, TNFRSF10A-DT, ANGPTL4, SH2D7, MAOB, COL4A1, KIF26B,
ADM, LOC375196, IRF5, ODF2, FZD1, MTHFD1L, HEBP2, TMEM145, EHBP1L1, ZNF202, CPE, PDLIM4, MERTK, SIAH2, TNFRSF9, CCDC170, TBC1D2B, TSPAN15, CLIC6, CIMIP2C, ATXN2L, GPR150, UBE2D4, VPS29, CD8B,
GRM7, PKHD1L1, YBX3P1, MSRB3, ACOXL, KRTAP5-5, HID1, LOC728392, MIR155HG, RNF175, DNAH1, MIR373, KIAA0232, GNPDA2, RASSF6, POPDC1, TMED3, SLC43A1, HOXD8, RNF180, TBL1XR1, INA, RAD51D, MIR3197, MIR1253,
SGSM1, GNMT, CRTC1, S1PR2, MIR4505, COL19A1, EPB41L2, COL14A1, RHOBTB3, B4GALT1, SYCP1, SHISA9, TMEM106B, ABAT, AMER2, HOXB5, PHLDB1, NKPD1, POGLUT2, SOWAHA, LOC392232, LOC100288570, PALD1, MEIS3, NSMCE4A,
LRRC8C-DT, GLRA1, LRRC8C, MYO3A, SLIT2, CTRC, MIR4740, ENHO, HNRNPAB, DBX2, MYO1E, CD302, HERC3, DLGAP1, INCA1, DOCK8, PARP14, PON1, ST8SIA6, DACT1, KRTAP5-2, KLF14, SMPD2, FXYD3, CNTNAP5,
NTMT2, VILL, GGTA1P, SEPTIN8, IGFBP7, KIT, SEPTIN11, LOC646903, A4GALT, SLC15A1, SH3GL3, CXCR4, LOC574538, LPCAT1, CAMK2B, EPS8, IL12A, CAMK1D, OTX2-AS1, P2RX5-TAX1BP3, QRFPR, TTC9, ABCG4, C14orf132, HNRNPM,
SPINDOC, TCF24, WRNIP1, RNFT1, ANKK1, EGR2, RASD2, MELTF, RAB11FIP4, TNFRSF18, HES3, AK7, POMGNT2, PLAUR, PYDC1, CYP2U1, SLC10A4, FBXO41, CKB, MSX1, ACP7, SGCE, ADAMTS14, OVOL1, CD70,
TLL1, UBE2J1, SLC27A1, LOC100288181, KPNB1, HABP4, HSPB8, ABCG2, CLDN1, VSIR, ITGA11, FAM43A, MMD2, TAMM41, OR1I1, SCIN, COL11A1, RASGEF1C, PTPDC1, MARCHF9, LY6S-AS1, PRICKLE1, TMEM184B, MBOAT1, MPRIP,
GNAO1, IL20RA, SSBP2, TTC39A, RXRG, SH3YL1, ILKAP, DBNDD2, NPFFR1, SELENOV, RAB4A, CHST11, NMUR1, ARHGEF3, TRPC4AP, HAND1, EXD3, SH3BP2, RNASET2, CHST15, SESTD1, MATN2, PTPRU, TMEM196, WNT3,
C15orf61, DLK2, TMEM123, B3GNT1, GPC5, MICAL3, PDP2, SECTM1, VENTX, PIP5K1B, TEAD3, HHIPL1, SH2D5, REEP1, CXCL2, IRAK2, FOXI2, WIZ, COL4A4, ECRG4, ACSF3, SNED1, RAB9B, DENND5A, TEX26,
HDAC9, NPY, SOX21, HAR1A, PPP2CA, UAP1, LYNX1, FBN2, CAPZB, MINAR1, FLVCR2, KCNH1, CTSE, SCUBE2, CERS1, ADGRG6, RIBC2, CFAP77, FLJ36777, ETHE1, MRAP2, TADA2B, EGFL6, MOCOS, LAD1,
AARS1, KIF21B, VWC2, USH1G, MPP3, TGFBR2, MAP3K21, CEP44, HIGD1A, FAM241B, CAMK2N2, ZC3H12C, CD164L2, GDF1, PDXK, PTCHD1, STK32C, SLC16A2, EEPD1, NPAS4, MIR34B, SMURF2, FKBP5, CPNE9, OGFR,
CCSAP, GAREM2, NXPE3, DRC11, CRISP2, FBXL21P, COLEC12, MYO6, MIR34C, ACTC1, F2RL1, CDCP1, NBL1, ZC3H12A, OLIG1, FOXO3, CA2, NPBWR2, TNFRSF1B, PPP1R1B, MBLAC2, HCK, KIF21A, LOC400940, TTYH1,
C3orf80, SLC38A3, PBRM1, EPAS1, SAMD1, MT1X, FBLL1, NRCAM, GPR63, MGAT5B, CPLX3, DENND5B, NODAL, DHRS7, SYBU, D2HGDH, SSPN, MAP2K5, RASA4CP, LOC100192426, NMBR, IGFBP6, LOC100128239, RASSF5, SYT9,
TMEM213, DUSP26, SLC1A1, COL4A2, NUDT4, LRRC25, MCFD2, SCARA3, DPP6, HAPLN3, LOC389033, FOXE3, FHIP1B, HNRNPH1, SHMT2, KDM2B, PLPPR5, CLEC2L, MESP2, FOXQ1, FAM171A1, TREM1, PCDH17, FOSL1, RTN2,
DUOXA2, TANC1, ARHGAP22, FRG1BP, CPNE2, CENPA, AIFM2, CDH23, FAM24B-CUZD1, CHRAC1, THPO, IQCB1, RAB15, RBP7, ZCCHC18, SLC35F1, RILPL2, RUBCNL, MIR210HG, LGALS12, TGFB2, MIR4520-2, DAPK1, PTGDS, FAM110B,
DACH2, TTC29, GREB1L, SV2C, MIR3917, NYNRIN, SPIRE1, B3GALNT1, CSRP2, TMC6, KRT7, CDH2, LBH, DGAT2, MGLL, DIP2C, IL6, LOC646999, ATP4A, SPTBN4, AK1, POGLUT3, MEI1, GGNBP2, CTDSP1,
SCARB1, TNFAIP3, PCSK1, ATRNL1, THSD1, STOM, UCP1, CHMP3, PTX3, SCNN1G, OTUD1, NFATC2, THEM6, GRIN3B, GALNT14, ARRB1, SPSB1, EGFR, APOB, BMPR1A, B3GNT2, EFNB3, CER1, SLC6A7, CNGA4,
MEX3C, EVA1C, SLC35E4, ENDOD1, KCNK13, LOC284798, GTF3A, CDH11, GRP, TRIM47, NOTCH2, CFTR, VPS28, COL12A1, LANCL3, TMEM220, LOC100132111, CA3, SCUBE1, RGS22, SACK1F, LAMB1, COA6, CHST2, RTN4RL2,
PKP1, ELAVL4, CEBPG, SIDT1, VSTM2L, SLC6A15, MGAT3, DCC, LINC03042, PTCH1, NAB1, ATL1, TRIM67, HNRNPD, RNF152, PTH2R, MRTFA, SIGMAR1, KCNE3, NT5DC3, PRELID3A, NAP1L5, HRC, HSD11B2, PODXL,
GAB1, CCDC62, RGS10, LOC100129935, UPK3A, ASPHD2, SLITRK3, GPR137B, PLA2G7, PTPN23, USF2, PAPSS2, WDTC1, MIR4734, CCDC3, DPY19L2, SNAI2, FSCN1, GAB3, LHFPL3, TSPEAR, HSD17B2, NME4, EMX2, KCNA1,
SLC9A5, LDLRAD3, APCDD1, WEE1, RACK1, APC2, BDKRB2, CSDC2, IL10RA, BMP6, JAML, FUT9, NINJ1, KLF1, ANGEL2, SLC24A4, DAPK2, PPIC, NDUFAF2, SCGB3A1, ATP10A, PADI2, CPNE4, ACAP3, DNASE1L2,
SLC66A1, ANKS1B, TTC22, KCTD17, AQP11, PAG1, SORBS3, ELF4, STK25, GOLPH3, TIRAP, ANGPT1, VWDE, BMP3, RCN1, SERPINE2, AHR, ALDH2, NCR3LG1, ADCY8, SLC35F2, PLEKHA2, GRB14, ZBTB42, NEUROG3,
SAMD10, PRSS23, CLDN3, CD34, LOC286189, GPR88, PLAAT1, RASL11A, PCGF5, CWH43, CSRP1, ADCY5, MIR4736, MDFIC, KLHL33, CCN3, NDUFAF3, BHLHE40, DCLK2, PPP1CB, LOC100131691, GRIN2A, ENAH, GABBR2, PAQR5,
NKAIN1, MIR3649, UNC5A, CRPPA, CHRNA7, GPRC5A, ZNF783, LUZP2, LIPG, ENOSF1, ABCA11P, NRP1, FAM135B, CLIC3, OPRK1, TTC33, SLC30A10, KIAA1217, SNHG12, TONSL, SLC37A2, PIK3CD, ALDH1A3, SLC7A10, SLC26A4,
MIR4323, VSTM4, PTGS2, ACTN2, DCHS1, DRD2, SLC30A2, COL22A1, FNDC4, ODAD2, NICOL1, SLC26A5, CRYGN, MSI1, CRYM, HMGN1, SPATA32, FRMD4B, C8orf48, ARSI, MYZAP, PHETA1, TRAF5, GSTK1, LIMD2,
ANKRD29, ROPN1, DUOX2, GPX4, MEDAG, PHOX2B, PROP1, ALKAL2, SLC8A3, HTR7, ZBTB7C, NDNF, LOC284395, VAT1L, C8orf82, BICC1, ASRGL1, SLC30A4, LINC02897, SIM2, OSBPL5, GRM8, RPL31, MEOX2, DUSP5,
IL6R, SUN2, ZNF32, SEZ6, DNAH11, MNS1, LINC02908, RFX8, CAV3, CFD, MACF1, SSTR3, SPNS2, NALCN, ADRA2C, GPR27, STEAP3, AKR7A2, DKK2, GAPDHS, THBS4, TMEM229A, KLHL17, RAD21L1, MIR3605,
TMEM106C, CRH, ACVR1B, CSGALNACT2, POMC, IL23A, NCKAP1, TRAF3, ST8SIA4, SNHG28, CKLF, BIK, DDIT4L, RNF122, GPX7, SAMD13, OPCML, HTR1E, TEX30, PLEKHF2, IRGM, WDR45B, SHC3, CENPV, SOWAHD,
ATP8A2, NPY2R, SRPX, RNF217-AS1, RHEBL1, WSCD2, MIR3150B, KCNS3, LDHC, SLC26A11, CD44, MIR1179, NPY5R, SLC7A14, GPRASP1, PDZRN3, TSPAN11, ARL8A, BAG2, ABHD12B, HOOK1, ENTPD4, DENR, CDA, ACSL6,
LOX, PDCD5, BASP1, ULK2, ALKAL1, RAD51L3-RFFL, STAMBPL1, ADRB2, NQO2, SMIM10, PIERCE1, ZDHHC22, MEIOB, MIR3960, B4GALT7, RASL12, SCML2, NXPH2, AIRE, LCLAT1, INSM1, MBNL1, HTR6, TNFRSF11B, ULBP3,
ABCC8, LONRF2, PREX2, RPIA, PPFIA2, COX6A2, HTRA4, TNIP2, PNMT, FRMD8, TMEM131L, CYP24A1, BNIP3, RHBDL3, CHSY3, CCNJ, BPNT2, PTPRE, MAP3K15, SRSF12, LRP4, ERAP1, CSF1, DR1, MEGF9,
SLC22A23, LRATD1, UNC93B1, RPH3A, LRRC34, SYNC, BTN1A1, PCSK4, DDX25, PLAC9, ADAMTS5, TYMP, TBC1D8, KCNQ4, PM20D2, GOLM1, CYRIA, ECEL1, ADAMTSL4, MLKL, GABRA2, GYG2, ZFYVE27, BST1, RGCC,
CHPT1, PPM1L, VSNL1, DCBLD1, SYT2, MIR574, CTSB, ZNF628, LRP12, CBL, DUSP2, DMXL2, SYTL2, KANK3, MLN, TBXT, TMEM50B, CXCL6, PLAGL1, PABPC1L2A, PSKH2, NHLRC1, TNFSF9, GOLGA8B, ACTR3C,
PDE3A, LETM2, DOC2B, AHCY, INPP4B, HHIP, PEG10, FITM2, GRIK1, SOWAHB, CXCL1, TAMALIN, RNF112, OXCT1, IKBKE, IRAK3, FOXK1, MKRN1, SSBP4, SYCN, C1QTNF12, CACNA1A, PDE4B, FNBP1, GSE1,
EPHX4, BSND, IL15, KRT72, CFAP100, RFTN1, PPARA, AKR7L, GASK1A, ATP1B2, FOXB2, ENKD1, LY75, SORL1, IER5L, MEIS1, EAF2, THBS2, AVPR1B, ATP2B2, LRFN2, DSP, ME1, FAM162B, PCBD2,
KCNMB2, PLXNA4, ESM1, BAALC, JAZF1, MLXIPL, MIDEAS, LMAN1, PRPS2, DCAF12L1, GRM6, DCAF4, SHISA4, EREG, TMEM26, CAMKK1, ERICH3, MIR4281, KCNMB4, SGPP1, CBLN4, RTL4, NPC1, SNPH, SPOP,
SLC6A17, OTOP1, SOD2, PODXL2, CLIP4, ADCY1, EPHA8, KCTD12, TBL1Y, SEMA6D, ARHGEF17, MYO7A, BCL2L1, KRT76, DMWD, FGF5, SPHKAP, HSF5, GNAQ, FBXO39, LINC00485, ARHGDIG, MIR600, MIR4708, PTGR1,
ZNF709, CLIP3, TM6SF1, TCEAL5, DCST2, NFYB, SLC39A8, RNF157, STPG3, RHBG, SLC35F4, DERL3, ADAM33, UBXN10, NKRF, SFTA3, CKLF-CMTM1, PAQR9, APCDD1L, KLHL1, MAN2A2, NECAB2, PRR35, ZFPM1, ARID1A,
CNTN2, PDZD4, MTSS2, C1QL2, VWA3B, ZNF853, B3GAT2, TBC1D30, DPY19L2P4, RMC1, ARAP2, PIWIL2, TMCO4, RASGRF2, UBE2R2, SYT15, FTCDNL1, MIR2861, LRP1, SYT7, CPNE5, GTF2IRD1, CIART, TES, LGI2,
PRMT8, STBD1, CDHR1, SYNE1, ECHDC3, SLC45A3, TTLL13, CPVL, EPHA6, SLCO3A1, RNF19B, OSTM1, CALB2, ZNF239, COL15A1, VIPAS39, KIAA1614, TCF15, F13A1, NAP1L1, FRMPD1, MACROH2A1, KCNK9, ZNF514, NECAB1,
DTNBP1, PHYHIP, ST3GAL6, MAP7D2, CCNP, LGR5, SORCS3, AOX1, KCTD19, COLGALT2, AMPH, ADAM23, NKX2-6, SLC46A2, SLC27A4, BAIAP2L1, GPR135, ACAT1, RSPO4, FOXI3, GNB4, GLDN, TTLL9, VTI1B, CACNA1C,
EIF4G3, CA13, TMEM185A, PXMP2, RASEF, MVB12B, HSPA4L, ANK1, PDGFC, IGFBP1, PLOD2, CYS1, PHF21B, TIFA, SYN2, CELSR1, MMP28, HSPA7, SNAP91, MAPK8IP1, CRB3, FZD10, ZNF555, SNCAIP, SIMC1,
TRIM62, GABRE, ADRA1A, MGARP, GALNTL6, MYL7, TRIL, ERC1, ZNF746, GABRG2, PHKA1, CCDC149, ZBTB16, SLC5A8, SGK2, ATRN, ADAP1, MASP1, RAPGEF3, GALNT11, MEF2B, TICAM1, ZAR1, ACBD6, ODF1,
EPHA3, ALG6, GAL, ITGA8, TMPRSS13, GADL1, ZNF441, MIR4540, HPGD, GPR153, P2RX5, NRIP3, CRMA, CYFIP1, ERN2, CNTN5, NPB, VASH1, LOC649133, LURAP1, SQOR, CTXN2, CD9, PAMR1, MAP7,
CIZ1, ELK3, CCNI2, TFAP2C, LYPD6B, LRRC32, ZCCHC14, VPS13C, CST11, SNX32, C10orf88, MEGF11, TACSTD2, SEMA6C, IL7, CALCR, C3orf70, TTLL12, CHCHD5, HRH2, MYO18A, RBP1, MIPOL1, NCS1, NPM2,
BHLHA9, CKAP2, STK32B, RAB29, PYGL, MIR3150A, CYB5R1, KCNJ8, WRN, LSM7, SLC6A4, CXCL3, PTPN12, MIR762, DIPK1C, LRRK2, PYGO1, CASR, DES, TOMM5, FLJ42351, BMPR1B, CPT1A, GAB4, CALM3,
PTCHD4, CYP4X1, EDN3, RAB27B, HEYL, GLDC, CAMK2G, MOS, PLPPR1, FBLN5, DOC2A, CABP7, MLNR, TSC22D3, LOC399815, CTSH, RASSF10, LINC00473, PNPLA5, ACTR5, ZBTB47, B3GNT5, ZYG11A, H1-0, ZNF529,
GRID2, ABCA5, PPP1R2B, RFPL2, NTN3, MIR4692, CTHRC1, NKX6-2, ZFP3, ZNF763, PLSCR4, EZR, ELAVL3, LDHAL6A, GPRIN1, CHRNA4, GAMT, HS3ST2, TRPC4, TAGLN2, TGIF2-RAB5IF, MT3, HSPA12A, UAP1L1, ZMYM2,
BACE2, GABRA4, SH3RF3, LOC100505715, SRRM2, SMAGP, CRIP3, KCNC1, ST3GAL5, LINC00574, LOXL2, LPAR3, C10orf53, SLFN5, SCMH1, RNF149, NRG3, SNORD46, PTPRR, VSIG8, CORO1A, MC3R, MIR596, NSMF, CCDC14,
TRIM32, ASAP1, MAP3K5, MIR378D2, TTPA, ZNF232, ZNF804B, TEAD1, GPR148, PIEZO2, DPY19L2P2, ZNF440, TPPP3, YAP1, LRRC56, ZNF503-AS1, PLLP, RAB31, GPR62, TGFBI, PALM2AKAP2, KLF10, BIRC3, STXBP6, DOCK10,
CPNE8, ADAM30, RERG, PPP1R17, LOC643339, CHCT1, ETFA, NGF, ARHGAP6, PTGER3, BCR, RCSD1, TEKT3, MT1A, ZBTB7B, MIR96, PYCR2, RNF32-DT, LRP2, KCNN2, TTC28, ACTL6B, LRIG3, LINC03040, IL1RAP,
DOCK11, NPW, DDAH1, FRZB, KLHL21, CARD10, MGC2889, KCNJ2, RSBN1L, SDK2, HAGHL, NIM1K, ETS2, ACSS1, CSHL1, ALDH1L1, COL7A1, PRKCA, SLC22A11, RASSF2, TMEM185B, NIPSNAP3B, C16orf86, GAA, ANKRD18B,
RELN, PROM1, DMRTA1, KIAA1549, MSL2, LBX1, TFPI2, KRTAP5-9, EGFLAM, SOX30, CHRNB4, IL11, PPM1N, DGKG, PDGFB, CCDC60, MPZL1, ZNF382, RNF212, GJB6, FAM149A, PIGZ, UTS2B, PRKCB, S100A6,
SH3GL2, RAB11FIP5, MIR203B, MYH14, ZNF395, PCDH8, HERC6, LINC02716, RAMP2, HAAO, ANXA6, GCM2, FNDC8, RAB6B, OXCT2, MAPK6, PDE4DIP, OR4D1, AKAIN1, SLC22A31, QPCT, DYNLL2, DENND3, MYADM, TNFSF12,
KCNA3, RIOX2, ZMYND15, NR1H3, PRSS30P, ADCYAP1R1, LAMA3, ADAM12, FUCA1, PFN2, ADORA2A-AS1, SKIDA1, FRRS1L, PPP2R5B, AEBP1, DPP4, MOGAT1, CNIH3, CCDC50, TMEM176B, PDK4, ABCC4, CCDC122, ITGB8, STAR,
MAP3K20, CNTLN, TACR3, LIN9, HECTD1, P3H2, NT5C2, GPR12, PCDH9, LAMA4, SSTR5, KCNA5, CA4, LAMC3, EPHA5, ADGRA1, PRR18, ZFP69, RARG, OPTN, SP7, PXYLP1, KHK, FGF4, NRK,
COL5A3, SHC2, IFIH1, SFRP4, BMPER, DSCAM, DCAF4L1, COL1A1, MIR146B, TMOD2, ANKRD36BP2, TNFRSF8, SSH1, ANKRD53, LOC401052, WIPF3, CASZ1, CYB561, C5orf52, THBD, RASL10A, RGS2, ABCA3, PAQR8, CPED1,
KCNS2, DNAH2, PPP1R26, KLF3, ACOT7, EML6, EPHA10, CHCHD6, SPATA18, MYLIP, GNA14, CHD5, ABCA1, KCNT1, BAG3, SFMBT1, NFATC1, GAS6, LEFTY2, WTIP, PCSK9, SRGAP1, ZNF83, PDE1C, LOC645166,
TBX21, DYNLT5, MIR4687, MAGI2, AGRP, LY6K, ARID3C, CLCN2, HS3ST3A1, GYPC, NPTX1, CBX2, OPRM1, IKZF1, CYP39A1, KRTAP5-3, RUSC2, CLIP1, CDS1, TEKT1, NIPAL4, RFC1, LYPD3, PLEKHA7, MICAL1,
PFN4, LOC100507634, DDIT4, RRAD, PLD5, ZNF442, GMPR, TSHR, IL17RB, FAM184B, PPP3CC, LAMP3, SLC8B1, ARFGEF3, ASAP3, RAP1GDS1, NID2, SLC12A8, SLC25A27, FGD3, C14orf39, RHBDD2, ACP5, NOXA1, LINGO3,
POLE4, FLNC, GABRG3, HLF, MAP4K5, ANKRD18DP, STMN1, TNFRSF10A, TEKT2, PITPNM3, AMZ2P1, G0S2, PALM, GLP1R, AP1S3, INPP1, GPR83, POU2F1, ANO2, OLFML2B, RNF125, USP9X, DIRAS3, GRB10, CITED4,
CXCL14, MIR4526, CDIP1, SYPL2, COL6A5, CEP19, CH25H, PXDC1, DOK5, CHST13, POU2AF3, NR0B1, EXOC3L2, EPO, GBA1, HIC1, MAL, MIR4311, HCRTR2, TRNP1, F3, ACRBP, LINC00475, ARHGAP40, ADAM15,
LRRC38, PRDM14, SOX11, PCDH7, NRG1, FBXO3, SPIB, ASB13, CHRDL2, LAYN, PUS1, CDK5R2, GFOD1, RAE1, VWCE, IHH, TMEM151A, COCH, ELMOD1, GGACT, ITPR1, PMEPA1, GIPC2, PDZRN4, SUSD3,
ETV4, PDE8B, DENND4B, KREMEN1, EPB41L4A, VAMP5, TCHP, ADAMTS12, GRTP1, CMTM2, ASXL3
